# UGUAUGC

Organism: Homo sapiens
Source: miEAA, miRBase Seed family mature

microRNAs (1):
hsa-miR-675-3p
